# Chitosome

Organism: Homo sapiens
Source: Harmonizome dataset COMPARTMENTS Curated Protein Localization Evidence Scores 2025
Set type: cellular component
Association: protein-cellular component associations by integrating evidence from manual literature curation
Measurement: association by literature curation

An intracellular membrane-bounded particle found in fungi and containing chitin synthase; it synthesizes chitin microfibrils. Chitin synthase activity exists in chitosomes and they are proposed to act as a reservoir for regulated transport of chitin synthase enzymes to the division septum. (Gene Ontology, GO_0045009)

Genes (17):
- RAB38 (RAB38, member RAS oncogene family)
- RAB32 (RAB32, member RAS oncogene family)
- SLC45A2 (solute carrier family 45 member 2)
- BACE2 (beta-secretase 2)
- PMEL (premelanosome protein)
- TPCN2 (two pore segment channel 2)
- ABCB6 (ATP binding cassette subfamily B member 6 (LAN blood group))
- OCA2 (OCA2 melanosomal transmembrane protein)
- GPR143 (G protein-coupled receptor 143)
- TH (tyrosine hydroxylase)
- MLANA (melan-A)
- TYR (tyrosinase)
- RAB27A (RAB27A, member RAS oncogene family)
- MREG (melanoregulin)
- TYRP1 (tyrosinase related protein 1)
- DCT (dopachrome tautomerase)
- ATP7A (ATPase copper transporting alpha)

Link: http://amigo.geneontology.org/amigo/term/GO:0045009
